Gene list: Uterine Corpus Sarcoma
Species: Homo sapiens
Database: Enrichr library DisGeNET
Set type: genes associated with a disease
Resource: https://www.disgenet.org

Genes (15):
ABCB1, BDNF, BRAF, DCK, ERBB2, ME1, MKS1, MSH2, NUTM2A, PGRMC1, PPP1R2C, PTEN, TBC1D9, TES, YWHAE
